Organism: Caenorhabditis elegans
Source: Gene Ontology annotations
Aspect: biological process
Evidence codes: IBA biological aspect of ancestor; IEA electronic annotation

Genes annotated directly (3):
- sulp-3 (Sulfate permease family protein 3): involved in, IEA; IBA
- sulp-5 (STAS domain-containing protein): involved in, IEA; IBA
- sulp-7 (SLC26A/SulP transporter domain-containing protein;STAS domain-containing protein): involved in, IEA; IBA

Genes annotated directly: involved in, IBA (6):
- slc-25A10 (Mitochondrial dicarboxylate carrier)
- sulp-1 (STAS domain-containing protein)
- sulp-2 (STAS domain-containing protein)
- sulp-4 (STAS domain-containing protein)
- sulp-6 (STAS domain-containing protein)
- sulp-8 (STAS domain-containing protein)

GO term: sulfate transmembrane transport
The directed movement of sulfate across a membrane.
Identifier: GO:1902358
Synonyms: sulphate transport
Parent terms: is a inorganic anion transport; is a transmembrane transport; is a sulfur compound transport
